Organism: Homo sapiens
Source: Rat Genome Database disease ontology annotations
Evidence codes: IAGP association of genotype and phenotype

Genes annotated directly (1):
- PIGN (phosphatidylinositol glycan anchor biosynthesis class N): IAGP from ClinVar PMID:16199547

Further genes annotated to more specific terms (3):
- PIGA (phosphatidylinositol glycan anchor biosynthesis class A)
- PIGQ (phosphatidylinositol glycan anchor biosynthesis class Q)
- PIGT (phosphatidylinositol glycan anchor biosynthesis class T)

Disease: multiple congenital anomalies-hypotonia-seizures syndrome
A lipid metabolism disorder that is characterized by severe global developmental delay, hypotonia, and early-onset seizures, associated with multiple cardiac, genitourinary, and gastrointestinal congenital anomalies.
Identifier: DOID:0080503
Parent terms: is a physical disorder; is a visual epilepsy; is a syndrome; is a lipid metabolism disorder; is a Muscle Hypotonia; is a Multiple Abnormalities
Child terms with annotated genes: multiple congenital anomalies-hypotonia-seizures syndrome 1 (1); multiple congenital anomalies-hypotonia-seizures syndrome 2 (1); multiple congenital anomalies-hypotonia-seizures syndrome 3 (1); multiple congenital anomalies-hypotonia-seizures syndrome 4 (1)
